# PMC3874167-supp Gkt849 Supplement Table S1.xls-DREAM - TSS Clearly affiliated-Gene Name KCNIP3

Organism: Homo sapiens
Source: Enrichr library Rummagene transcription factors
Set type: gene sets mined from supplementary tables of open-access papers
Resource: https://rummagene.com/

Genes (467):
DSN1 NCBP1 DMTF1 H2AC18 POP7 MKLN1 SGO2 NCAPH CCNB2 OLFML2B FANCI ESCO2 WHAMM NET1 CDKN3 UBE2S DIAPH3 MAEA CENPL ZNF180 LENG1 PRC1 TICRR RNF5 ASH2L
NPHP1 RDM1 HELLS NUP35 MMS22L KAZALD1 WEE1 ERI1 SNRPB CHTOP RFWD3 PCNT SLC25A14 ZNF735 CDC45 SPRY4 GGCT H4C14 SACK1D LMNB1 SGO1 HJURP USP37 PSMA1 KMT5A
MELK CDCA8 ZNG1B RMI2 EXOSC8 CENPU USP51 MSH5 NCAPD2 KCTD9 SMC2 MDH1 KIF14 CKS2 EMC3 ALG10B RAPGEF6 PRIM2 COMMD4 DNA2 RAD54L MED30 UBE2T MCM7 CALR
ZNF689 APOBEC3G POC1A H4C8 VPS45 HNRNPA2B1 CHCHD2 MND1 DHRS7B TIMELESS DCP2 CENPM DDX11L8 HAUS6 SNRPE EXOSC9 USP1 TPRKB KPNA2 APLF NUP42 SHCBP1 TMPO RFC3 NFATC2IP
HAT1 ZNF367 SFR1 SRSF11 SRSF1 KIF11 ZNF679 DLGAP5 COX8A INCENP BARD1 H4C11 TMEM143 HNRNPUL1 CKAP5 E2F3 IQGAP3 SYNGR4 MGME1 TMEM97 PLK4 FAM111A GTSE1 POU2F1 BIRC5
CENPF TTC32 OAS3 CLSPN KIF20B ARHGAP11A H2AC8 NEMP1 MARCKS NUCKS1 NUF2 NUDT15 TPX2 PAN2 SLC3A2 ATAD2 NUP107 APOBEC3B NUP85 TAF1A H4C16 REEP4 ARID3B NASP DDX12P
RFC5 RBL1 GINS4 NOTCH2 MXD3 CACYBP AEN ZNG1F GBA1 POC5 OSTC SUCLG1 FIGN H2AC4 CEP57 DDX21 SLX1A PTTG3P KIF22 DARS2 H4C4 CDC25C TROAP KNL1 EEF1G
RAD54B SNIP1 YEATS4 DERL2 H4C6 STARD3NL NEU1 ETFDH FHOD1 TCP1 CEP55 TIAL1 CCNB1 DCLRE1C ZNG1A HNRNPL EIF3F SHQ1 MIS18A SUZ12 NAA38 ANP32E PFAS PBK MUTYH
CWF19L1 SNRPA SLX1B SUPT16H ENY2 H3C14 HCCS BUB1 NUP88 TERF1 ARL6IP1 MTHFD1 TTF2 PSMC3IP BLOC1S3 DEPDC1 RTKN2 EXO1 SPC25 UBE3D CSTF3 CCDC77 RRM2 SCLT1 CSTF2T
TMED5 GINS3 VPS35 POLR2K ZNF486 PTTG2 FANCG SPC24 NOP58 HNRNPA0 POLD1 METTL18 OARD1 HMGB1 TBC1D31 RAD51C WBP11 DCLRE1B H4C13 ARHGEF39 RPS20 MFAP1 ZNF551 E2F2 DSCC1
CNOT9 MTF2 GPD2 SLBP CNOT3 TNKS SRBD1 BUB1B TOP2A DDIAS PSMB3 MRPL57 SLF1 POLA2 MCM5 UACA ING3 HCN3 BUB3 UQCC5 WDPCP RPS13 ZNF688 DNAJB11 EXOSC6
PLGRKT AKIRIN2 PPID SNRPGP15 ZNG1C SKA2 MIS18BP1 XPO1 ID3 FAM110A CENPE XRCC2 CDCA2 TRAIP GMNN DDX11 MCM3 NCAPG2 SAE1 ZWINT ALDH16A1 CCDC15 TCF19 METTL2B CDCA3
DDX10 H4C15 CDKN2D GIN1 RAD51AP1 LARP7 GINS1 CSE1L SPAG5 NIF3L1 AP4M1 CKAP2L H3C15 RFC4 RAD51 MTAP H3C13 PCNA BLM RNASEH2A H2AC21 RTTN AGFG2 CLP1 ISCU
BRCA1 MDC1 BRCA2 H2BC18 DEPDC1B PCLAF CENPA EFCAB11 H4C5 ZNF722 MAD2L1 ADSS2 KIFC1 PLA2G15 CIT ATAD5 ZNF506 UFD1 ORC6 AKR1B1 MIS12 NEIL3 LSM5 H2AC19 CDC20
LRR1 GTF3C2 CENPS H4C9 ESPL1 CEP152 ENC1 PTTG1 PLK1 FANCM RNF26 SKA3 ANLN TAF11 STK35 NUP205 RBMX SLC25A40 KIF2C CCNA2 CNPY4 LLPH PIMREG KNTC1 CENPH
RACGAP1 ZGRF1 CYB5B NUP133 NUP43 HASPIN CENPS-CORT H4C12 FANCD2 PLAA STIL RPA2 ARL13B CADM2 RAD18 KIF15 FBXO5 LTN1 H2AX NEK2 H4C3 CHCHD2P9 GAPDH HAUS5 EDC3
CKAP2 APOBEC3H CDC23 PANX1 KHSRP SPDL1 TTI1 PRPSAP1 CMSS1 ALG10 BRIP1 NAP1L4 CDK1 TCERG1 DOLPP1 CKS1B MAP3K7 PIF1 CEP295 ZNG1E TIMM8A POLQ ALG8 H2AZ1 TIPIN
TTK APOBEC3D ATR MNS1 SKA1 RBM15 RRM1 ASF1B APOBEC3F METTL2A ZNF473 COX17 PPIL4 UBE2C MASTL HNRNPAB CCNG2 HEATR1 TOP1 CDC6 CDC25A PARPBP H4C2 SNRPG P3H4
ALKBH6 H4C1 NSUN6 CDC7 FDFT1 HLTF NUDT6 CDCA7 SFPQ NDC1 KIF23 HNRNPA3 CREBZF TMEM126B FLAD1 TPD52L2 AURKB

Study: PMC3874167
